translation initiation factor binding (GO:0031369)
Mus musculus, miEAA, GO Annotations indirect mature

microRNAs (57):
mmu-let-7a-5p, mmu-let-7b-5p, mmu-let-7c-5p, mmu-miR-106a-5p, mmu-miR-106b-5p, mmu-miR-1198-5p, mmu-miR-125b-2-3p, mmu-miR-125b-5p, mmu-miR-149-5p, mmu-miR-153-3p, mmu-miR-17-5p, mmu-miR-181a-5p, mmu-miR-181b-5p, mmu-miR-1894-5p, mmu-miR-1971, mmu-miR-1981-5p, mmu-miR-19b-3p, mmu-miR-20a-5p, mmu-miR-20b-5p, mmu-miR-223-3p, mmu-miR-224-5p, mmu-miR-23a-3p, mmu-miR-23b-3p, mmu-miR-26a-5p, mmu-miR-297a-5p,
mmu-miR-3065-5p, mmu-miR-3074-5p, mmu-miR-3092-3p, mmu-miR-3110-5p, mmu-miR-324-3p, mmu-miR-329-3p, mmu-miR-340-5p, mmu-miR-344d-3p, mmu-miR-344e-3p, mmu-miR-345-3p, mmu-miR-3473d, mmu-miR-350-3p, mmu-miR-362-3p, mmu-miR-370-3p, mmu-miR-383-5p, mmu-miR-410-3p, mmu-miR-412-5p, mmu-miR-466f-3p, mmu-miR-466i-3p, mmu-miR-5101, mmu-miR-5125, mmu-miR-532-3p, mmu-miR-541-5p, mmu-miR-615-5p, mmu-miR-669b-5p,
mmu-miR-674-5p, mmu-miR-696, mmu-miR-717, mmu-miR-758-3p, mmu-miR-7b-5p, mmu-miR-9-5p, mmu-miR-93-5p
